# DEXAMISOLE

Organism: Homo sapiens
Source: Probes & Drugs

Targets (6):
- ALOX12 (arachidonate 12-lipoxygenase, 12S type): biochemical pActivity 5.35
- CHRM1 (cholinergic receptor muscarinic 1): biochemical pActivity 4.9
- CYP1A2 (cytochrome P450 family 1 subfamily A member 2): biochemical pActivity 4.75
- CYP2D6 (cytochrome P450 family 2 subfamily D member 6 (gene/pseudogene)): biochemical pActivity 4.7
- NFKB1 (nuclear factor kappa B subunit 1): biochemical pActivity 6.9
- TSHR (thyroid stimulating hormone receptor): biochemical pActivity 4.65
